# negative regulation of endoplasmic reticulum stress-induced intrinsic apoptotic signaling pathway

Organism: Homo sapiens
Source: Harmonizome dataset GO Biological Process Annotations
Set type: biological process
Association: gene-biological process associations from curated gene annotations
Measurement: association by literature curation

Any process that stops, prevents or reduces the frequency, rate or extent of an endoplasmic reticulum stress-induced intrinsic apoptotic signaling pathway. (Gene Ontology, GO_1902236)

Genes (15):
- CREB3 (cAMP responsive element binding protein 3)
- CREB3L1 (cAMP responsive element binding protein 3 like 1)
- GRINA (glutamate ionotropic receptor NMDA type subunit associated protein 1)
- HERPUD1 (homocysteine inducible ER protein with ubiquitin like domain 1)
- IKBKG (inhibitor of nuclear factor kappa B kinase regulatory subunit gamma)
- LRRK2 (leucine rich repeat kinase 2)
- OPA1 (OPA1 mitochondrial dynamin like GTPase)
- PARK7 (Parkinsonism associated deglycase)
- PDX1 (pancreatic and duodenal homeobox 1)
- PRKN (parkin RBR E3 ubiquitin protein ligase)
- SELENOS (selenoprotein S)
- SYVN1 (synoviolin 1)
- TMBIM6 (transmembrane BAX inhibitor motif containing 6)
- WFS1 (wolframin ER transmembrane glycoprotein)
- XBP1 (X-box binding protein 1)

Link: http://amigo.geneontology.org/amigo/term/GO:1902236
